# GUGCUCU

Organism: Gallus gallus
Source: miEAA, miRBase Seed family mature

microRNAs (1):
- gga-miR-12250-3p
